Organism: Xenopus tropicalis
Source: Gene Ontology annotations
Aspect: biological process
Evidence codes: IBA biological aspect of ancestor

Genes annotated directly (1):
- fbxo7 (F-box protein 7): involved in, IBA

GO term: positive regulation of autophagy of mitochondrion
Any process that activates or increases the frequency, rate or extent of mitochondrion degradation by autophagy.
Identifier: GO:1903599
Synonyms: up regulation of mitophagy; up-regulation of mitophagy; upregulation of mitophagy
Parent terms: is a positive regulation of autophagy; is a regulation of autophagy of mitochondrion
Regulates: positively regulates autophagy of mitochondrion
